Organism: Danio rerio
Source: Gene Ontology annotations
Aspect: biological process
Evidence codes: IBA biological aspect of ancestor; IEA electronic annotation; ISS sequence or structural similarity

Genes annotated directly (2):
- rpap2 (RNA polymerase II associated protein 2): involved in, ISS; IBA
- snapc2 (small nuclear RNA activating complex, polypeptide 2): involved in, IEA

Further genes annotated to more specific terms (5):
- si:ch73-61d6.3 (si:ch73-61d6.3)
- ice2 (interactor of little elongation complex ELL subunit 2)
- snapc4 (small nuclear RNA activating complex, polypeptide 4)
- polr3b (polymerase (RNA) III (DNA directed) polypeptide B)
- ell2 (elongation factor for RNA polymerase II 2)

GO term: snRNA transcription
The synthesis of small nuclear RNA (snRNA) from a DNA template.
Identifier: GO:0009301
Parent terms: is a DNA-templated transcription; is a snRNA metabolic process
Child terms with annotated genes: snRNA transcription by RNA polymerase II (4); snRNA transcription by RNA polymerase III (3)
